Organism: Homo sapiens
Source: miEAA, NPInter mature

microRNAs (8):
- hsa-miR-503-3p
- hsa-miR-424-5p
- hsa-miR-760
- hsa-miR-16-1-3p
- hsa-miR-497-3p
- hsa-miR-22-3p
- hsa-miR-195-3p
- hsa-miR-15b-5p

microRNA set: SCNN1D
